Organism: Xenopus laevis
Source: Xenbase phenotype annotations

Genes whose perturbation gives this phenotype (29):
- ccdc88c.L (coiled-coil domain containing 88C L homeolog): mRNA injection PMID:16026968
- ccdc88c.S (coiled-coil domain containing 88C S homeolog): mRNA injection PMID:16026968
- cnrip1.L (cannabinoid receptor interacting protein 1 L homeolog): morpholino injection PMID:25652037
- fn1.L (fibronectin 1 L homeolog): morpholino injection PMID:22863744
- fn1.S (fibronectin 1 S homeolog): morpholino injection PMID:22863744
- fzd7.L (frizzled class receptor 7 L homeolog): morpholino injection PMID:23562607
- fzd7.S (frizzled class receptor 7 S homeolog): morpholino injection PMID:23562607
- gpr4l.2.S (G protein-coupled receptor 4 like gene 2 S homeolog): mRNA injection PMID:26244992; morpholino injection PMID:26244992
- gpr4l.L (G protein-coupled receptor 4 like gene 1 L homeolog): mRNA injection PMID:26244992; morpholino injection PMID:26244992
- itgb1.L (integrin subunit beta 1 L homeolog): morpholino injection PMID:22378637
- itgb1.S (integrin subunit beta 1 S homeolog): morpholino injection PMID:22378637
- jmjd6.L (jumonji domain containing 6 L homeolog): morpholino injection PMID:26157142
- jmjd6.S (jumonji domain containing 6 S homeolog): morpholino injection PMID:26157142
- mtss1.2.L (metastasis suppressor 1, gene 2 L homeolog): morpholino injection PMID:21471152
- mtss1.2.S (metastasis suppressor 1, gene 2 S homeolog): morpholino injection PMID:21471152
- pkdcc.L (protein kinase domain containing, cytoplasmic, gene 1 L homeolog): mRNA injection PMID:27209239
- pkdcc.S (protein kinase domain containing, cytoplasmic, gene 1 S homeolog): mRNA injection PMID:27209239
- ptk7.L (protein tyrosine kinase 7 (inactive) L homeolog): morpholino injection PMID:26499793
- ptk7.S (protein tyrosine kinase 7 (inactive) S homeolog): morpholino injection PMID:26499793
- ror2.L (receptor tyrosine kinase like orphan receptor 2 L homeolog): morpholino injection PMID:26499793
- ror2.S (receptor tyrosine kinase like orphan receptor 2 S homeolog): morpholino injection PMID:26499793
- sfrp2.L (secreted frizzled-related protein 2 L homeolog): mRNA injection PMID:27129770; morpholino injection PMID:27129770
- sfrp2.S (secreted frizzled-related protein 2 S homeolog): mRNA injection PMID:27129770; morpholino injection PMID:27129770
- smurf1.L (SMAD specific E3 ubiquitin protein ligase 1 L homeolog): mRNA injection PMID:22674516; morpholino injection PMID:22674516
- smurf1.S (SMAD specific E3 ubiquitin protein ligase 1 S homeolog): mRNA injection PMID:22674516; morpholino injection PMID:22674516
- tbxt.L (T-box transcription factor Tr L homeolog): mRNA injection PMID:22813747
- tbxt.S (T-box transcription factor T S homeolog): mRNA injection PMID:22813747
- zic3.L (Zic family member 3 L homeolog): morpholino injection PMID:22285814
- zic3.S (Zic family member 3 S homeolog): morpholino injection PMID:22285814

Phenotype: abnormal incomplete closing of the neural tube
Abnormally incompletely closed neural tube.
Identifier: XPO:0103453
Synonyms: abnormally incompletely closed neural tube
